chromosome condensation
Danio rerio, FishEnrichr library Phenotype GeneRIF Predicted zscore

Set type: genes predicted for the term from their co-expression with genes already linked to it

Genes (113):
- acvr2ba (activin A receptor type 2Ba)
- ahctf1 (AT-hook containing transcription factor 1)
- ajuba (ajuba LIM protein)
- akt2 (AKT serine/threonine kinase 2)
- arf1 (ARF GTPase 1)
- aspm (assembly factor for spindle microtubules)
- aurka (aurora kinase A)
- aurkb (aurora kinase B)
- axin1 (axin 1)
- bmb (brambleberry)
- bmp15 (bone morphogenetic protein 15)
- brca2 (BRCA2 DNA repair associated)
- buc (bucky ball)
- ca15b (carbonic anhydrase 15b)
- caprin2 (caprin family member 2)
- cdc25b (cell division cycle 25B)
- cdc6 (cell division cycle 6 homolog (S. cerevisiae))
- cdh1 (cadherin 1, type 1, E-cadherin (epithelial))
- cdk2 (cyclin dependent kinase 2)
- cdt1 (chromatin licensing and DNA replication factor 1)
- chd7 (chromodomain helicase DNA binding protein 7)
- cnot8 (CCR4-NOT transcription complex, subunit 8)
- cnp (2',3'-cyclic nucleotide 3' phosphodiesterase)
- ctcf (CCCTC-binding factor (zinc finger protein))
- ctnna1 (catenin alpha 1)
- ctnnb2 (catenin, beta 2)
- cyp11a1.1 (cytochrome P450 family 11 subfamily A member 1, tandem duplicate 1)
- ddx39ab (DExD-box helicase 39Ab)
- desi2 (desumoylating isopeptidase 2)
- dnmt1 (DNA methyltransferase 1)
- dock1 (dedicator of cytokinesis 1)
- dtl (denticleless E3 ubiquitin protein ligase adapter)
- dvl2 (dishevelled segment polarity protein 2)
- elavl1a (ELAV like RNA binding protein 1a)
- elavl2 (ELAV like RNA binding protein 2)
- eomesa (eomesodermin homolog a)
- epb41l5 (erythrocyte membrane protein band 4.1 like 5)
- epcam (epithelial cell adhesion molecule)
- esco2 (establishment of sister chromatid cohesion N-acetyltransferase 2)
- ezh2 (enhancer of zeste 2 polycomb repressive complex 2 subunit)
- fbl (fibrillarin rRNA 2'-O-methyltransferase)
- fgfr1a (fibroblast growth factor receptor 1a)
- flii (FLII actin remodeling protein)
- gdf3 (growth differentiation factor 3)
- gspt1l (G1 to S phase transition 1, like)
- hcfc1a (host cell factor C1a)
- hdac1 (histone deacetylase 1)
- heatr1 (HEAT repeat containing 1)
- hells (helicase, lymphoid specific)
- hmmr (hyaluronan mediated motility receptor)
- irag2 (inositol 1,4,5-triphosphate receptor associated 2)
- itpr3 (inositol 1,4,5-trisphosphate receptor, type 3)
- jmjd6 (jumonji domain containing 6, arginine demethylase and lysine hydroxylase)
- kif11 (kinesin family member 11)
- lnx2b (ligand of numb-protein X 2b)
- med24 (mediator complex subunit 24)
- mid1ip1l (MID1 interacting protein 1, like)
- mkks (MKKS centrosomal shuttling protein)
- mtrex (Mtr4 exosome RNA helicase)
- myh9a (myosin, heavy chain 9a, non-muscle)
- mylipa (myosin regulatory light chain interacting protein a)
- nanog (nanog homeobox)
- ncapd2 (non-SMC condensin I complex, subunit D2)
- ncaph (non-SMC condensin I complex, subunit H)
- ninl (ninein-like)
- nucleolin (nucleolin multifunctional protein)
- nus1 (NUS1 dehydrodolichyl diphosphate synthase subunit)
- nusap1 (nucleolar and spindle associated protein 1)
- pak4 (p21 protein (Cdc42/Rac)-activated kinase 4)
- panx1a (pannexin 1a)
- pard6gb (par-6 family cell polarity regulator gamma b)
- plk1 (polo-like kinase 1 (Drosophila))
- plxnb2a.1 (plexin b2a, tandem duplicate 1)
- porcnl (porcupine O-acyltransferase like)
- pou5f3 (POU domain, class 5, transcription factor 3)
- prim1 (DNA primase subunit 1)
- prmt6 (protein arginine methyltransferase 6)
- pwp2h (PWP2 small subunit processome component)
- rab8a (RAB8A, member RAS oncogene family)
- rac1a (Rac family small GTPase 1a)
- racgap1 (Rac GTPase activating protein 1)
- rad21a (RAD21 cohesin complex component a)
- rarab (retinoic acid receptor, alpha b)
- rbmx (RNA binding motif protein X-linked)
- rbpja (recombination signal binding protein for immunoglobulin kappa J region a)
- ror2 (receptor tyrosine kinase-like orphan receptor 2)
- rrm2 (ribonucleotide reductase M2 polypeptide)
- ruvbl1 (RuvB-like AAA ATPase 1)
- sae1 (SUMO1 activating enzyme subunit 1)
- sall4 (spalt-like transcription factor 4)
- sass6 (SAS-6 centriolar assembly protein)
- slc25a25a (solute carrier family 25 member 25a)
- smad5 (SMAD family member 5)
- smarca4a (SWI/SNF related BAF chromatin remodeling complex subunit ATPase 4a)
- smarcc1a (SWI/SNF related BAF chromatin remodeling complex subunit C1a)
- smyd5 (SMYD family member 5)
- snu13b (SNU13 homolog, small nuclear ribonucleoprotein b (U4/U6.U5))
- sox11b (SRY-box transcription factor 11b)
- sox19b (SRY-box transcription factor 19b)
- ssrp1a (structure specific recognition protein 1a)
- st14a (ST14 transmembrane serine protease matriptase a)
- tbp (TATA box binding protein)
- tjp3 (tight junction protein 3)
- tmprss4a (transmembrane serine protease 4a)
- tnpo2a (transportin 2a)
- top2a (DNA topoisomerase II alpha)
- ttk (ttk protein kinase)
- uhrf1 (ubiquitin-like with PHD and ring finger domains 1)
- unga (uracil DNA glycosylase a)
- urb2 (URB2 ribosome biogenesis homolog)
- vangl2 (VANGL planar cell polarity protein 2)
- wnt8a (wingless-type MMTV integration site family, member 8a)
- znf574 (zinc finger protein 574)
